# rno-miR-409a-3p

Organism: Rattus norvegicus
Source: miRDB v6.0
Method: targets predicted by MirTarget, scored from 50 to 100; a score above 80 is most likely real

Predicted targets, score 80 to 90 (12):
- Acsm3 (acyl-CoA synthetase medium-chain family member 3)
- Foxc1 (forkhead box C1)
- Gpr88 (G-protein coupled receptor 88)
- Leng1 (leukocyte receptor cluster member 1)
- Mme (membrane metallo-endopeptidase)
- Pkd2l2 (polycystin 2 like 2, transient receptor potential cation channel)
- Pou2af1 (POU class 2 homeobox associating factor 1)
- Psmc6 (proteasome 26S subunit, ATPase 6)
- Rorb (RAR-related orphan receptor B)
- Spice1 (spindle and centriole associated protein 1)
- Tpsg1 (tryptase gamma 1)
- Vom2r32 (vomeronasal 2 receptor, 32)

Predicted targets, score 90 to 100 (4):
Mtss1, St18, Azin2, Vom2r75

Transcript models since retired from RefSeq, score 80 or more (1):
NM_001106690
